Transcription factor: HEY1 (hes related family bHLH transcription factor with YRPW motif 1)
Species: Homo sapiens
Database: ChEA3 tissue library, all tissues
Content: genes co-expressed with the factor in samples of this tissue

Co-expressed genes (300):
COL4A1, ESM1, PLVAP, QKI, COL4A2, DLL4, BCL6B, DCLK2, PTN, EFNB2, GJA4, HOXD13, FOXC1, FABP7, AFAP1L1, KDR, FLT1, APP, VTI1BP1, CSPG5, ZNF503, KIF1B, GRIA1, PCDHGC3, PCDH12,
ADCYAP1R1, C1QL1, PCDHGB6, ZNF703, CD93, DCLK1, PCDHGB7, OLIG1, CTNND2, RGMA, SOX2, LIFR, EDNRB, TMEFF1, SPARCL1, PRND, SOX8, SYT11, TRIB2, ADGRL4, ANGPT2, ID3, CLIP2, ATP1B2, BCAN,
SOX9, BASP1, MRFAP1, NPAS3, PXDNL, DTX4, CADM4, JAM3, MAP4K4, MMD2, GPM6B, SCRN1, CNN3, COL1A2, HES1, PMP2, TOB2, CTD-2015B23.2, MIR9-1HG, PEG10, CDON, MARCKSL1, WSCD1, EN2, HMGCS1,
GJA5, FAM181B, LRIG1, PYGO1, POU3F3, GFAP, DENND2A, GPRC5B, SCD5, VIM, SEPTIN2, HEY2, YES1, RAP2A, FAM168A, GDPD2, HMGN1, ZIC1, PTCH1, SPAG9, NDFIP1, SEMA5B, VANGL2, MTSS2, PNMA1,
TIE1, DOK5, TNIK, MLC1, RCN1, AMOT, TCEAL9, ECSCR, LHFPL6, SCN1A, FLT4, INSR, ESAM, NTRK2, FOXF2, HNRNPH3, PTPRD, AGPAT4, RTL6, HSP90AA1, OLIG2, IGFBP2, ADGRB3, RFX4, MMRN2,
ID4, MAP2, BEX3, EXOC3L1, DDR1, SEZ6L, APLN, ARHGAP21, MN1, CKB, TRIM67, LRP4, NRCAM, JUN, PLEKHG1, SLC1A3, PCDH10, KCNN3, ADCY8, SPARC, FEZ1, AQP4, CERS1, NKX6-1, RASIP1,
ARMCX3, HSPA1A, TMEM65, TSPAN3, NLGN2, DYNC1LI2, CRYAB, NES, MCAM, EBF4, SLC1A4, SALL1, SLIT2, C14orf132, NCAN, CDH2, TRIL, DTNA, LRRC4C, DBN1, STOX2, CRISPLD1, TMEM47, TTYH1, WLS,
VEGFA, ARNT2, AC027612.4, PLXNA2, SCRG1, NLGN3, KCNJ10, CDH5, TTYH3, CFDP1, CDO1, NCAM1, CALCRL, CSNK1E, ATP1A2, CLEC14A, SDC3, B3GAT1, RP5-1053E7.3, PNMA2, RHBDL3, TENM3, YWHAE, KCNQ3, POU4F1,
JAG1, POU3F4, EIF3CL, TMEM178B, MID1, SOX7, GDF10, ZNF853, TRIM9, PLCL1, KIF21A, PFN2, FGFBP3, RND2, DIRAS1, GCSH, SMOC1, B4GAT1, CHL1, HMX1, BAALC, BCHE, MSI2, CHST3, CPNE2,
FYN, PECAM1, SCHIP1, VASH1, HTATSF1, DENND11, SEPTIN3, FIBIN, FZD3, NFIA, IGSF11, NTN1, DCHS1, TCEAL4, ADGRL3, NSG2, ADGRF5, ROBO1, LUZP2, MEGF10, COL21A1, SALL3, RUFY3, LINC02693, LRRN1,
TUBB2B, NTM, AMBN, FSCN1, JAM2, EN1, ELMOD1, AUTS2, MYL6, TMEM132C, SAFB, HNRNPDL, CASP12, THSD1, KBTBD11, PTPRA, ITGB8, HECW2, GABBR1, MPDZ, CDK2AP1, VGLL4, NKAIN4, GALNT13, AC005943.2,
CADM3, CORO2B, F2RL2, PTPRS, MAGED4B, PPP2CB, TSPAN11, S100B, FGF1, MEGF8, USP22, PTMS, PAFAH1B1, AFDN, NKX2-5, SDK1, ABAT, ASPNAT, TCEAL3, LDB2, RAMP2, GOLM1, SASH1, FAM171A1, PARP1
